# positive regulation of fibroblast apoptotic process

Organism: Mus musculus
Source: Gene Ontology annotations
Aspect: biological process
Evidence codes: IBA biological aspect of ancestor; IDA direct assay; IEA electronic annotation; ISO sequence orthology; ISS sequence or structural similarity

Any process that activates or increases the frequency, rate or extent of fibroblast apoptotic process.

Genes annotated directly (8):
- Bcl2l11 (BCL2 like 11): involved in, IEA; ISO
- Bid (BH3 interacting domain death agonist): acts upstream of or within, IDA PMID:8918887
- Btg1 (BTG anti-proliferation factor 1): involved in, ISS; IEA; ISO
- Prdm11 (PR domain containing 11): involved in, ISS; ISO
- Sfrp1 (secreted frizzled-related protein 1): involved in, IEA; ISO
- Socs1 (suppressor of cytokine signaling 1): involved in, ISO
- Stk17b (serine/threonine kinase 17b (apoptosis-inducing)): involved in, ISS; IBA; IEA; ISO
- Trp63 (transformation related protein 63): involved in, IEA; ISO

Identifier: GO:2000271
Parent terms: is a positive regulation of apoptotic process; is a regulation of fibroblast apoptotic process
Regulates: positively regulates fibroblast apoptotic process
